# thomsen disease

Organism: Homo sapiens
Source: Harmonizome dataset DISEASES Text-mining Gene-Disease Association Evidence Scores
Set type: disease
Association: gene-disease associations from automated text-mining of biomedical literature
Measurement: association by text-mining

OMIM mapping confirmed by DO. [SN]. (Human Disease Ontology, DOID_2106)

Genes (39):
- CLCN1 (chloride voltage-gated channel 1)
- SCN4A (sodium voltage-gated channel alpha subunit 4)
- NAV1 (neuron navigator 1)
- CNBP (CCHC-type zinc finger nucleic acid binding protein)
- CST7 (cystatin F)
- CACNA1S (calcium voltage-gated channel subunit alpha1 S)
- CLCN3 (Cl-/H+ antiporter 3)
- CLCNKA (chloride voltage-gated channel Ka)
- SCN8A (sodium voltage-gated channel alpha subunit 8)
- IMPDH1 (inosine monophosphate dehydrogenase 1)
- CLCNKB (chloride voltage-gated channel Kb)
- RP9 (RP9 pre-mRNA splicing factor)
- KCNJ2 (potassium inwardly rectifying channel subfamily J member 2)
- HEPACAM (hepatic and glial cell adhesion molecule)
- SCN3A (sodium voltage-gated channel alpha subunit 3)
- IMPDH2 (inosine monophosphate dehydrogenase 2)
- CLCN2 (chloride voltage-gated channel 2)
- MSTN (myostatin)
- ASPSCR1 (ASPSCR1 tether for SLC2A4, UBX domain containing)
- KCNN3 (potassium calcium-activated channel subfamily N member 3)
- BSND (barttin CLCNK type accessory subunit beta)
- AMPD1 (adenosine monophosphate deaminase 1)
- APOC1 (apolipoprotein C1)
- CASQ2 (calsequestrin 2)
- CASQ1 (calsequestrin 1)
- CBS (cystathionine beta-synthase)
- APOC2 (apolipoprotein C2)
- DMPK (DM1 protein kinase)
- ITGA2 (integrin subunit alpha 2)
- DNAH8 (dynein axonemal heavy chain 8)
- AVPR2 (arginine vasopressin receptor 2)
- WDFY2 (WD repeat and FYVE domain containing 2)
- MLN (motilin)
- OAT (ornithine aminotransferase)
- GAA (alpha glucosidase)
- RYR1 (ryanodine receptor 1)
- CFTR (CF transmembrane conductance regulator)
- DMD (dystrophin)
- HK1 (hexokinase 1)
